GO term: cytosolic tRNA wobble base thiouridylase complex
Species: Dictyostelium discoideum
Database: Gene Ontology annotations
Description: A complex of two proteins involved in the thiolation of uridine 34 (U34) of tRNAs decoding two-family box triplets.
Identifier: GO:0002144
Parent terms: is a intracellular protein-containing complex; is a sulfurtransferase complex
Aspect: cellular component
Evidence codes: IBA biological aspect of ancestor; IDA direct assay; ISS sequence or structural similarity

Genes annotated directly (2):
- ctu1 (ATP-binding domain-containing protein 3): part of, IDA PMID:32609816; IBA
- ctu2 (cytosolic thiouridylase subunit 2): part of, ISS
